TPR (Homo sapiens): relations recorded in curated interaction databases

TPR interacts with ABCC12 (IntAct/BioGRID) [PMID 30021884]; ACE2 (BioGRID) [PMID 36057605]; ACTC1 (BioGRID) [PMID 30890647]; ACTG1 (BioGRID) [PMID 35831314]; ADARB1 (BioGRID) [PMID 32433965]; ADCY10 (IntAct/BioGRID) [PMID 30021884]; AHCY (BioGRID) [PMID 35831314]; APC (IntAct/BioGRID) [PMID 20936779]; AR (BioGRID) [PMID 35785414]; ARHGEF7 (BioGRID) [PMID 35831314]; ATL3 (BioGRID) [PMID 26344197]; BAP1 (BioGRID) [PMID 35446349]; BICD2 (BioGRID) [PMID 35831314]; BIRC3 (BioGRID) [PMID 30948266]; BPTF (BioGRID) [PMID 35831314]; BRCA1 (BioGRID) [PMID 26831064, 34591612]; BRD4 (BioGRID) [PMID 32416067, 35987950]; BTRC (BioGRID) [PMID 36199071]; BUD31 (BioGRID) [PMID 22939629]; CALD1 (BioGRID) [PMID 35271311]; CANX (IntAct/BioGRID) [PMID 29568061]; CAPZB (BioGRID) [PMID 35271311]; CAST (BioGRID) [PMID 35831314]; CBX7 (IntAct/BioGRID) [PMID 21282530]; CCDC8 (BioGRID) [PMID 24711643].
TPR interacts with CCNF (BioGRID) [PMID 36114006]; CD274 (BioGRID) [PMID 32941674]; CDC20 (IntAct) [PMID 24581499]; CDC5L (IntAct/BioGRID) [PMID 20467437]; CDK1 (BioGRID) [PMID 24938596]; CDK7 (IntAct/BioGRID) [PMID 29568061]; CDK9 (BioGRID) [PMID 26209609]; CFTR (IntAct/BioGRID) [PMID 26618866, 36012204]; CHD3 (BioGRID) [PMID 35831314]; CHD4 (BioGRID) [PMID 28977666]; CHEK2 (IntAct/BioGRID) [PMID 23178491]; CIRBP (BioGRID) [PMID 22939629]; CIT (BioGRID) [PMID 31586073]; CNDP2 (BioGRID) [PMID 35831314]; COLGALT1 (BioGRID) [PMID 35831314]; COP1 (BioGRID) [PMID 32041890, 37689310]; COPS4 (BioGRID) [PMID 35831314]; CPOX (BioGRID) [PMID 35831314]; CUL4A (BioGRID) [PMID 32235678]; CUL7 (BioGRID) [PMID 24711643]; DCPS (BioGRID) [PMID 29478914]; DDB1 (BioGRID) [PMID 22939629]; DDX1 (BioGRID) [PMID 22939629]; DDX3X (BioGRID) [PMID 22939629]; DOCK8 (IntAct/BioGRID) [PMID 32203420].
TPR interacts with DOT1L (BioGRID) [PMID 35850772]; DSP (BioGRID) [PMID 35831314]; DUSP19 (IntAct/BioGRID) [PMID 28330616]; DYNC1H1 (BioGRID) [PMID 35831314]; DYNC1LI1 (BioGRID) [PMID 35831314]; DYNLL1 (BioGRID) [PMID 35831314]; DYNLT1 (BioGRID) [PMID 35831314]; DYNLT3 (BioGRID) [PMID 35831314]; DYRK1A (BioGRID) [PMID 30979931]; EED (BioGRID) [PMID 24457600]; EEF1B2 (BioGRID) [PMID 22939629]; EEF1D (BioGRID) [PMID 22939629, 26344197]; EFTUD2 (BioGRID) [PMID 22939629, 28515276]; EIF5A (BioGRID) [PMID 35831314]; EMC1 (BioGRID) [PMID 27342126]; EPB41L2 (BioGRID) [PMID 35831314]; ERBB2 (IntAct) [PMID 34591642]; ERCC1 (DIP) [PMID 26503038]; ERCC4 (DIP) [PMID 26503038]; ERCC6 (BioGRID) [PMID 31722399]; FANCD2 (BioGRID) [PMID 31180492]; FGFR3 (IntAct) [PMID 34591642]; FN1 (IntAct/BioGRID) [PMID 19738201]; FOS (IntAct) [PMID 20195357]; FOXC1 (BioGRID) [PMID 34551306].
TPR interacts with FOXK2 (IntAct/BioGRID) [PMID 25609649]; G3BP2 (BioGRID) [PMID 35831314]; GBF1 (BioGRID) [PMID 31519766]; GLRX (BioGRID) [PMID 26344197]; GTF2E2 (BioGRID) [PMID 17643375]; H3C1 (IntAct/BioGRID) [PMID 29568061]; H3C10 (IntAct/BioGRID) [PMID 29568061]; H3C11 (IntAct/BioGRID) [PMID 29568061]; H3C12 (IntAct/BioGRID) [PMID 29568061]; H3C2 (IntAct/BioGRID) [PMID 29568061]; H3C3 (IntAct/BioGRID) [PMID 29568061]; H3C4 (IntAct/BioGRID) [PMID 29568061]; H3C6 (IntAct/BioGRID) [PMID 29568061]; H3C7 (IntAct/BioGRID) [PMID 29568061]; H3C8 (IntAct/BioGRID) [PMID 29568061]; HAPSTR1 (BioGRID) [PMID 35776542]; HDAC1 (BioGRID) [PMID 34709266]; HDAC4 (BioGRID) [PMID 27684187]; HDAC9 (IntAct/BioGRID) [PMID 23752268]; HERC2 (DIP) [PMID 26503038]; HNRNPA2B1 (BioGRID) [PMID 22939629]; HNRNPM (BioGRID) [PMID 35831314]; HNRNPU (BioGRID) [PMID 22939629]; HRAS (BioGRID) [PMID 22939629]; HTT (BIND/HPRD) [PMID 15654337].
TPR interacts with IFI16 (HPRD) [PMID 12513910]; IK (BioGRID) [PMID 22939629]; ILF3 (BioGRID) [PMID 35271311]; ITGA4 (BioGRID) [PMID 22623428]; JUN (IntAct) [PMID 25609649]; KAT8 (BioGRID) [PMID 20479123]; KBTBD4 (BioGRID) [PMID 33417871]; KDM1A (BioGRID) [PMID 34709266]; LGR4 (BioGRID) [PMID 24639526]; LMNA (IntAct/BioGRID) [PMID 22412018, 29568061, 32344865]; LRRK2 (IntAct/BioGRID) [PMID 23075850, 31046837]; LZTS2 (BioGRID) [PMID 35271311]; MAD1L1 (IntAct/BioGRID) [PMID 24581499, 24938596, 31588029]; MAD2L1 (IntAct/BioGRID) [PMID 24581499, 24938596, 33961781]; MAP1LC3A (IntAct) [PMID 20562859]; MAP2K1 (IntAct/BioGRID) [PMID 31980649]; MAP3K4 (IntAct/BioGRID) [PMID 20936779]; MAP9 (IntAct/BioGRID) [PMID 30021884]; MAPK1 (BioGRID/HPRD) [PMID 12594221, 24938596]; MAX (BIND) [PMID 12808131]; MCM2 (BioGRID) [PMID 25963833]; MDM2 (BioGRID) [PMID 24583282]; MECOM (BioGRID) [PMID 23858473]; MMGT1 (BioGRID) [PMID 35271311]; MNT (IntAct/BioGRID) [PMID 30021884].
TPR interacts with MOB3C (BioGRID) [PMID 37536630]; MRE11 (BioGRID) [PMID 26344197]; MYC (BIND/BioGRID) [PMID 12808131, 29467282, 35013218]; MYCN (BioGRID) [PMID 35013218]; NAA40 (BioGRID) [PMID 33916271]; NCOA3 (BioGRID) [PMID 16051665]; NDN (BioGRID) [PMID 32529326]; NDUFB7 (IntAct/BioGRID) [PMID 30021884]; NF2 (BioGRID) [PMID 26549023]; NFXL1 (IntAct/BioGRID) [PMID 30021884]; NMT1 (BioGRID) [PMID 35831314]; NPM1 (BioGRID) [PMID 23402259]; NPY2R (IntAct/BioGRID) [PMID 30021884]; NSD2 (BioGRID) [PMID 31248990]; NTRK1 (BioGRID) [PMID 25921289]; NUDCD3 (BioGRID) [PMID 35831314]; NUP107 (IntAct/BioGRID) [PMID 12802065, 24927568, 26344197, 26496610, 35831314]; NUP133 (BioGRID) [PMID 35831314]; NUP153 (IntAct/BioGRID/HPRD) [PMID 12802065, 26496610, 31375530, 35831314]; NUP160 (BioGRID) [PMID 35831314]; NUP205 (BioGRID) [PMID 12802065, 35831314]; NUP37 (IntAct) [PMID 27194810]; NUP62 (BioGRID) [PMID 35831314]; NUP88 (BioGRID) [PMID 35831314]; NUP93 (BioGRID) [PMID 12802065, 35831314].
TPR interacts with NUP98 (BioGRID/HPRD) [PMID 11248057, 12802065, 35831314]; NUPR1 (BioGRID) [PMID 32780723]; NXF1 (BioGRID) [PMID 22939629, 26344197]; OBSL1 (BioGRID) [PMID 24711643]; OCRL (IntAct) [PMID 25107275]; OTUB1 (BioGRID) [PMID 35831314]; PACSIN2 (BioGRID) [PMID 35831314]; PCCB (IntAct/BioGRID) [PMID 30021884]; PCLAF (BioGRID) [PMID 21628590]; PDHA1 (IntAct/BioGRID) [PMID 29128334]; PFN1 (BioGRID) [PMID 33596420]; PHF21A (BioGRID) [PMID 34709266]; PHIP (IntAct/BioGRID) [PMID 30021884]; PHLPP1 (BioGRID) [PMID 33397691]; PIK3CB (BioGRID) [PMID 35271311]; PLEKHA4 (BioGRID) [PMID 31091453]; PLOD2 (BioGRID) [PMID 35831314]; POU5F1 (BioGRID) [PMID 26687479]; PRC1 (BioGRID) [PMID 31586073]; PRDX3 (BioGRID) [PMID 35831314]; PRKACA (BioGRID) [PMID 24938596]; PRKCZ (BioGRID) [PMID 29491746]; PRKDC (BioGRID) [PMID 22939629]; PRKN (BioGRID) [PMID 35987950]; PRMT1 (BioGRID) [PMID 34728620].
TPR interacts with PRPF19 (DIP) [PMID 26503038]; PRPF40A (BioGRID) [PMID 35831314]; PRRC2C (BioGRID) [PMID 35831314]; PTPN11 (BioGRID) [PMID 35831314]; PTPN4 (IntAct/BioGRID) [PMID 28330616]; RAB11A (BioGRID) [PMID 35271311]; RAB1A (BioGRID) [PMID 35831314]; RAB5A (IntAct/BioGRID) [PMID 29568061]; RAD21 (BioGRID) [PMID 22145905]; RAE1 (BioGRID) [PMID 35831314]; RAN (BioGRID) [PMID 22939629]; RANBP2 (BioGRID) [PMID 35831314]; RARA (BioGRID) [PMID 23402259]; RBM4 (BioGRID) [PMID 22939629]; RCN1 (BioGRID) [PMID 35831314]; RCOR1 (BioGRID) [PMID 34709266]; REEP2 (BioGRID) [PMID 35271311]; RIGI (BioGRID) [PMID 32513696]; RNF8 (IntAct/DIP) [PMID 26503038]; RPL18A (BioGRID) [PMID 22939629]; RPL37A (BioGRID) [PMID 22939629]; RPL6 (BioGRID) [PMID 22939629]; RPS19 (BioGRID) [PMID 35831314]; RRBP1 (BioGRID) [PMID 35831314]; RRP12 (BioGRID) [PMID 26344197].
TPR interacts with RRP7A (BioGRID) [PMID 22939629]; RRS1 (BioGRID) [PMID 22939629]; RUVBL2 (DIP) [PMID 26503038]; RYBP (IntAct/BioGRID) [PMID 34316702]; S100A9 (BioGRID) [PMID 22939629]; SAP18 (BioGRID) [PMID 22939629]; SART1 (BioGRID) [PMID 22939629]; SART3 (BioGRID) [PMID 22939629]; SDHA (IntAct/BioGRID) [PMID 29128334]; SEC62 (BioGRID) [PMID 32788342]; SEPTIN2 (BioGRID) [PMID 22939629]; SF1 (IntAct) [PMID 26420826]; SF3B6 (BioGRID) [PMID 22939629]; SFPQ (BioGRID) [PMID 22939629]; SHC1 (HPRD) [PMID 11896612]; SIRT7 (BioGRID) [PMID 22586326]; SLFN11 (BioGRID) [PMID 33536335]; SMAD2 (IntAct) [PMID 20195357]; SMARCA5 (BioGRID) [PMID 35831314]; SNCA (BioGRID) [PMID 36634849]; SNRNP70 (BioGRID) [PMID 35831314]; SNRPA1 (BioGRID) [PMID 22939629]; SNRPD1 (BioGRID) [PMID 22939629]; SNU13 (BioGRID) [PMID 22939629]; SNW1 (BioGRID) [PMID 35831314].
TPR interacts with SNX4 (BioGRID) [PMID 35831314]; SOD1 (IntAct/BioGRID) [PMID 29128334]; SRP9 (BioGRID) [PMID 35271311]; SRSF11 (BioGRID) [PMID 26344197]; SRSF2 (BioGRID) [PMID 35831314]; SRSF5 (BioGRID) [PMID 22939629]; STAU1 (BioGRID) [PMID 23125841, 30948266]; STING1 (IntAct) [PMID 29251827]; STIP1 (BioGRID) [PMID 26344197]; STYX (IntAct/BioGRID) [PMID 28007894]; SUMO2 (BioGRID) [PMID 19394292, 32786267]; TAF1 (BIND) [PMID 12808131]; TAF15 (BioGRID) [PMID 22939629]; TBK1 (BioGRID) [PMID 37506885]; TEN1 (BioGRID) [PMID 33961781]; TGOLN2 (IntAct/BioGRID) [PMID 29568061]; THOC6 (BioGRID) [PMID 22939629]; TIPARP (BioGRID) [PMID 35439318]; TLK2 (IntAct) [PMID 33323470]; TMOD3 (BioGRID) [PMID 35831314]; TNIP2 (BioGRID) [PMID 27609421]; TOP1 (IntAct/BioGRID) [PMID 22939629, 30021884]; TRAF6 (IntAct) [PMID 17353931]; TRIM67 (BioGRID) [PMID 36215168]; TUBB4B (BioGRID) [PMID 35831314].
TPR interacts with TXN (BioGRID) [PMID 35831314]; TXNIP (BioGRID) [PMID 27437069]; U2AF2 (BioGRID) [PMID 22939629]; UBE2A (BioGRID) [PMID 28031328]; ULK3 (BioGRID) [PMID 35271311]; USP7 (BioGRID) [PMID 36243803]; VCAM1 (IntAct) [PMID 22623428]; VIRMA (BioGRID) [PMID 29507755]; WDR5 (BioGRID) [PMID 33022573]; WEE2-AS1 (BioGRID) [PMID 36168628]; XPO7 (BioGRID) [PMID 35831314]; XPOT (BioGRID) [PMID 35831314]; XRCC5 (BioGRID) [PMID 35831314]; XRCC6 (BioGRID) [PMID 30585729]; YWHAQ (HPRD) [PMID 12513910]; ZC3HC1 (IntAct/BioGRID) [PMID 28514442, 33961781, 36857168]; ZDHHC5 (IntAct) [PMID 31402609]; ZNF721 (IntAct/BioGRID) [PMID 30021884]; ZRANB1 (BioGRID) [PMID 35944360].
TPR is in a complex with AAAS (IntAct) [PMID 12791264, 14681455, 23090414, 24315095, 26416747, 27016207 and 3 more]; AHCTF1 (IntAct) [PMID 12791264, 14681455, 23090414, 24315095, 26416747, 27016207 and 3 more]; GLE1 (IntAct) [PMID 12791264, 14681455, 23090414, 24315095, 26416747, 27016207 and 3 more]; NDC1 (IntAct) [PMID 12791264, 14681455, 23090414, 24315095, 26416747, 27016207 and 3 more]; NUP107 (IntAct) [PMID 12791264, 14681455, 23090414, 24315095, 26416747, 27016207 and 3 more]; NUP133 (IntAct) [PMID 12791264, 14681455, 23090414, 24315095, 26416747, 27016207 and 3 more]; NUP153 (IntAct) [PMID 12791264, 14681455, 23090414, 24315095, 26416747, 27016207 and 3 more]; NUP155 (IntAct) [PMID 12791264, 14681455, 23090414, 24315095, 26416747, 27016207 and 3 more]; NUP160 (IntAct) [PMID 12791264, 14681455, 23090414, 24315095, 26416747, 27016207 and 3 more]; NUP188 (IntAct) [PMID 12791264, 14681455, 23090414, 24315095, 26416747, 27016207 and 3 more]; NUP205 (IntAct) [PMID 12791264, 14681455, 23090414, 24315095, 26416747, 27016207 and 3 more]; NUP210 (IntAct) [PMID 12791264, 14681455, 23090414, 24315095, 26416747, 27016207 and 3 more]; NUP214 (IntAct) [PMID 12791264, 14681455, 23090414, 24315095, 26416747, 27016207 and 3 more]; NUP35 (IntAct) [PMID 12791264, 14681455, 23090414, 24315095, 26416747, 27016207 and 3 more]; NUP37 (IntAct) [PMID 12791264, 14681455, 23090414, 24315095, 26416747, 27016207 and 3 more]; NUP42 (IntAct) [PMID 12791264, 14681455, 23090414, 24315095, 26416747, 27016207 and 3 more]; NUP43 (IntAct) [PMID 12791264, 14681455, 23090414, 24315095, 26416747, 27016207 and 3 more]; NUP50 (IntAct) [PMID 12791264, 14681455, 23090414, 24315095, 26416747, 27016207 and 3 more]; NUP54 (IntAct) [PMID 12791264, 14681455, 23090414, 24315095, 26416747, 27016207 and 3 more]; NUP58 (IntAct) [PMID 12791264, 14681455, 23090414, 24315095, 26416747, 27016207 and 3 more]; NUP62 (IntAct) [PMID 12791264, 14681455, 23090414, 24315095, 26416747, 27016207 and 3 more]; NUP85 (IntAct) [PMID 12791264, 14681455, 23090414, 24315095, 26416747, 27016207 and 3 more]; NUP88 (IntAct) [PMID 12791264, 14681455, 23090414, 24315095, 26416747, 27016207 and 3 more]; NUP93 (IntAct) [PMID 12791264, 14681455, 23090414, 24315095, 26416747, 27016207 and 3 more]; POM121 (IntAct) [PMID 12791264, 14681455, 23090414, 24315095, 26416747, 27016207 and 3 more].
TPR is in a complex with RAE1 (IntAct) [PMID 12791264, 14681455, 23090414, 24315095, 26416747, 27016207 and 3 more]; RANBP2 (IntAct) [PMID 12791264, 14681455, 23090414, 24315095, 26416747, 27016207 and 3 more]; SEC13 (IntAct) [PMID 12791264, 14681455, 23090414, 24315095, 26416747, 27016207 and 3 more]; SEH1L (IntAct) [PMID 12791264, 14681455, 23090414, 24315095, 26416747, 27016207 and 3 more].